Set: intrinsic component of plasma membrane
Species: Homo sapiens
Database: Harmonizome dataset COMPARTMENTS Text-mining Protein Localization Evidence Scores
Description: The component of the plasma membrane consisting of gene products and protein complexes that have some covalently attached part (e.g. peptide sequence or GPI anchor), which spans or is embedded in one or both leaflets of the membrane. (Gene Ontology, GO_0031226)
Set type: cellular component
Association: protein-cellular component associations from automated text-mining of biomedical literature
Measurement: association by text-mining

Genes (1640):
BMPR2, CD59, FN1, DECR1, KCNJ11, SEBOX, BMP4, BMPR1A, NOX1, ABCC8, BMP2, ITGA4, NOX4, C5AR1, NOG, BMPR1B, CD55, CYBA, ITGA2, BMP7, MADCAM1, ITGA5, VCAM1, TGFB1, NOX5,
ITGA6, KCNJ8, PIGA, CD4, SMAD5, BMP6, CFP, CYBB, AKT1, NOX3, CD46, RAC1, TRAC, RAC3, INS, CDSN, CR1, PRF1, SPP1, ACVR1, SMAD4, ICAM1, DUOX1, CD44, SELL,
LAMB2, C9, ID1, ITGAV, SMAD9, ITGA3, KCNJ12, NOXO1, CHRD, TGFBR1, SMAD6, NOXA1, RAC2, NCF1, ABCC9, SRC, DUOX2, C3, ACVR2A, RAG2, IL6, GDF9, TNF, CD47, C6,
NCF2, ITGAE, ITGB3, CFH, ITGAM, ITGB1, INSR, NCF1C, LCK, BMP15, CD151, ITGA2B, C5, MMP9, ID3, CD3G, GDF5, THBS1, MMP2, ACVRL1, C8B, C7, SMAD2, C4A, IL2,
ITGAL, NOTCH1, SELE, BMP5, SELP, TGFBR2, PXN, C2, FST, NOS3, IL1B, ITGB4, TNC, IL6R, SMAD7, VEGFA, ITGA1, LGI1, VWF, RAG1, SI, CD9, FGF2, LCP2, CD3D,
SOD2, BMP3, C1R, JUN, ALPG, ALPL, ALPP, SMAD3, CXCL12, CXCL8, ACVR1B, MPO, ADORA1, CDH1, VCL, ITGB2, PTCRA, ACVR2B, GDF2, PTK2, RUNX2, ALB, CFHR2, COL17A1, CFB,
GRIA1, C1S, DUOXA2, IGF1, NOTCH3, CD36, CFHR1, RAPGEF1, TCF3, CD34, SYK, CLU, CD79A, SERPINC1, MSX2, NOTCH4, CRP, DUOXA1, COL7A1, ZNF354B, IL2RA, CDC42, CAT, PLAU, CTDNEP1,
PPBP, GUCY2C, KNG1, CSF2, CFI, SLC6A7, SERPINE1, NPR1, ICAM2, SHH, GRIA4, IBSP, MGAM, C8A, IL1R1, TMC6, BMP1, CD58, NCF4, SMURF1, SMAD1, STAT3, PDGFB, ID2, SCARB2,
MSX1, SDC1, PTPN11, LAMA2, ZMYND11, BGLAP, ICAM4, CNTNAP2, ILK, TCF12, IL7R, PTGS2, FYN, PTPN3, SCARB1, IL3, IL1RAP, CCL2, MMP1, KDR, CD81, IL4, NCAM1, PLG, LYVE1,
MMP14, CCL25, HOXA10, TSPAN1, MERTK, JAK3, NPNT, SERPING1, ITGB6, LTF, C3AR1, FCN2, CD247, ADAM2, ITGB7, CASP3, MAPK3, CD63, LGALS3, TK1, MBL2, ZFYVE16, TGFB3, GP6, ICAM3,
MMP13, DLX5, ENG, APOE, TNS1, CCN2, TGFB2, IL1A, TOX4, VAV1, ELANE, TAB1, HJV, OR10A4, MGAT5, NID1, HRAS, HOXD3, AMHR2, RRAS, EGFR, F3, ITGA11, IHH, EDN1,
NEO1, ACE, ACAN, SOX9, TP53, SDC4, RGCC, RAP1A, CFTR, CDC42SE1, NFKBIA, DMD, PXDN, ITGB8, PHYH, IL7, CAV1, PTEN, ITGA7, HLA-B, FLVCR2, MET, CD69, COL4A3, GLUD1,
SPART, JAK2, NODAL, KCP, RASGRP1, CA12, LAMA4, MAPK14, NIPA1, FOS, CA4, CDKN1A, RPSA, ITGA9, TIMP2, IRS1, MMP3, HAMP, ERBB2, IRAK4, IL13RA1, THBS2, FGF1, VAV3, LAMA3,
CREG1, FCN3, FGF8, CYP2J2, SP7, GCK, FSTL1, IGFBP1, PLCG2, CTH, NRK, ZHX2, BHLHE22, ELAPOR2, CA6, MASP2, C1QB, CRK, CD5, IL13, JAK1, GREM1, CFHR5, IL18BP, BMP8B,
BMPER, SOST, MYD88, CA9, MFGE8, NISCH, HEY1, TIMP1, MASP1, LDLR, MNX1, TLR4, F2, GRB2, THY1, BCL2L1, SPIB, ADAM15, C5AR2, CFHR3, CSF1R, IGBP1, ESAM, PAK1, LEP,
ANXA5, GLI1, LRP2, ACVR1C, HBA1, TXN, RAB25, PTCH1, PPARG, HBA2, CCND1, BCL11B, ZBTB2, CD82, HGF, DLL1, IL18, SELPLG, IRS2, CALCA, HADH, EGR3, FLT1, HACD1, FLT3,
IL18RAP, LFNG, ARHGAP35, IFNLR1, GDF10, NDST3, IGHV3-30, CBL, RHO, MIA, EDNRA, TGFBI, IFNL3, CD3E, MGAT3, TPT1, COL18A1, IVL, CIB1, OSM, CD40LG, TAL1, RUNX3, ENSA, FMOD,
PTHLH, PSMC6, DAG1, PKN1, SPARC, CXCR4, DNTT, ANGPT1, BAX, IRAK1, IL15, TPM3, PTPN12, DNAH8, SIRPA, DLK1, LIMK1, CA2, MTOR, CCR9, CTSK, PDE5A, CDH2, CD2, FBN1,
PROM1, ARHGDIA, CD40, CR2, PIK3CD, SAMD1, TRAF6, IL5, ERVW-1, PTAFR, FERMT3, ABCB1, STAT6, CCN1, GAS1, CACNA1E, MIR21, FKBP1A, ALK, PTPRD, SOCS3, DCN, KITLG, DDR1, SOX3,
ADAM17, CLPS, ARF3, GNGT1, ST14, HPX, PIGP, THBD, GALNT15, ANGPT2, GPX1, RTN4R, RBM10, EDA, FCGR1A, GAS6, BSG, TLN1, FCN1, BMP10, PROCR, CSF2RA, IFNL2, B3GNT6, ADAM12,
TSPAN16, CEBPZ, PCNA, P4HB, CCR7, SHE, CD68, CHRNA4, LHFPL5, CXCR2, ESR1, PSEN1, PLAT, ADAMTS13, GOLPH3, ITGA8, DKK1, STAT1, KCNQ1, IL10, IGFBP2, VAV2, XIAP, HIF1A, FURIN,
ACP3, GCG, COMP, TSHR, TYROBP, NDST4, CAMP, SPP2, AGPAT4, CALM2, CALM3, CALM1, MMP10, CCL3, CD38, AK7, THPO, TMLHE, ADCY2, MICA, SAR1A, KCNE1, MUC1, FGFR3, TNFSF13B,
MUC4, TMPRSS4, ERN1, ADAM10, NCSTN, ATP4A, ATP12A, APH1A, SMO, TMPRSS6, BST2, BACE1, TMPRSS2, RET, ERBB4, EIF3A, HPN, TARP, EPOR, ERBB3, OCLN, LHCGR, GHR, CA14, PSENEN,
HM13, CD53, LAT, SCTR, APP, FSHR, GYPA, CASP8, TREH, CA5A, PTS, FASLG, KL, ADRB2, CD79B, TNFRSF1A, TMC1, CA5B, SPINT1, PDPN, KCNJ2, FGFR1, ABCC1, CASP9, FGFR2,
PLN, CA8, CXCL16, AQP1, LAT2, CCR5, CA7, TMEFF2, SERPINH1, TMPRSS3, FXYD1, TNFRSF1B, TFRC, TJP1, HTR3A, TNFRSF13C, NRP1, ANK1, NGFR, CA13, CD37, SCN4A, IFITM1, HBEGF, KLRC3,
SLC2A1, HGFAC, CORIN, SDC2, RAMP1, GNRHR, KIT, PRNP, ATP11A, HLA-A, ADGRE5, ANO6, ATF6, CDCP1, SLC4A1, KCNE2, ABCG2, NRG1, KCNA2, ADCY10, LYN, MC4R, CRIM1, SCN8A, SCN3A,
GYPE, CANX, CA3, P2RX2, SLC6A4, PAG1, NPPA, CALCRL, EFNB1, NGF, SEMA4D, GYPC, CAMLG, ADAM9, PRLR, IFITM3, GET3, FGFR4, KLRK1, SCN5A, KCNE3, PTPRA, CXCR6, PSEN2, GJA1,
CEACAM1, JUP, KCNMA1, CLEC2B, ASIC1, CA1, TNFSF10, PTPRZ1, FCER1G, ATP7A, IGF1R, FXYD3, SDC3, OPRM1, BCR, TYRO3, CMTM5, P2RX4, FCGR2B, GNA11, RYR1, SEMA6A, KCNH2, CD19, EIF2AK3,
GNA15, TMC2, MPL, LRIG1, EFNB2, EPB41, MUC16, CLDN1, CLPTM1L, CHRNB2, DSCAM, LRRTM2, PKD1, CLDN7, PLXNB1, FGF23, IFITM5, IFNAR2, PTPRF, NOTCH2, ANO2, PMP22, STX1A, SLC11A1, SLC11A2,
PTH, KLRA1P, CLEC10A, SEC61A1, LAPTM4B, BACE2, FXYD4, DPP4, JAG1, TSPAN8, NPR3, ABCB4, RAMP2, DSG1, TRHR, MSN, PARP1, NOTCH2NLA, ABCC3, FZD1, SLC26A2, TNFRSF13B, OCSTAMP, NRP2, GSTA1,
CLEC3A, SLC37A1, LRP6, FOLH1, KCNC1, GSTA4, COL13A1, CXCL9, LPAR3, ATRN, SLC6A1, GSTA3, ANO1, GSTA2, PTPRB, KLB, SLC3A2, BNIP3, WFS1, EZR, KCNJ3, ROS1, RDX, LRRTM3, ADGRE2,
TF, KLRC1, CALCR, KREMEN1, DPP6, RBPJ, CLDN4, CD276, CSK, STEAP1, CX3CL1, SLC26A5, SLC3A1, TMPRSS11E, GP2, ABCC6, ADRA1B, DSG3, STT3A, PTPRS, ACKR1, PTPRN, EMB, PTPRJ, AIFM1,
FLRT3, SORL1, GPER1, CD72, CTNNB1, CTLA4, SLC24A1, CXADR, PCDH11Y, RYK, B2M, ROBO1, TACR2, BCL2, PLCG1, MC1R, PLXNA2, MC2R, AVPR2, PIGR, CHRNA2, CREB3L3, PCDH11X, RHAG, FZD2,
KCNE5, ANO3, GJB2, TLR2, CX3CR1, TEK, P2RX1, NPTN, IFNAR1, GJC1, HLA-C, PYCARD, FCGR3A, SLC26A6, TMPRSS15, CLDN5, LRP5, RHD, ANPEP, CNR1, ZNRF3, RAMP3, PTPN1, FCGR2A, SLC16A2,
RHCE, EPCAM, PRSS8, MUC13, F11R, POPDC1, PAM, CSN1S1, CD27, M6PR, SEMA4C, ADAM8, TENM1, SLC29A1, GDPD5, CSF3R, CEMIP2, AVP, TM4SF5, NPPC, AXL, LAMP1, TMX1, GDNF, STIM1,
CLN3, PTPRM, LINGO1, CD300LF, PTPRCAP, NHERF1, AGER, SLC4A3, GP9, SLC8A1, SLC19A1, CCKBR, NPHS1, POMC, LRRN1, CHRM3, KIR2DS4, GPNMB, LRRTM1, CLN8, TNFSF13, GJB1, LMAN1, CD33, TMEFF1,
PDGFRB, IGF2R, CLEC5A, GNRH1, CSF1, UPK1B, TRPV1, BEST1, GRM1, SORT1, MRAP, SFTPC, XBP1, TMPRSS11D, MUC12, INSL3, SEMA3A, ASIC2, CNIH2, CD22, TLR9, LEMD3, L1CAM, KLRC2, KCNQ2,
CRB1, P2RX7, KRAS, SLC46A1, PLXNA4, ADAM28, CD7, MME, TMPRSS9, MUSK, LEPR, HSF4, NSF, DRD2, IFNA1, TACR1, ATP7B, CCKAR, CD70, VKORC1, KREMEN2, SLITRK6, TREM1, GRIA2, SLC31A1,
PMEPA1, SPPL2A, TAC1, PLXNA1, AQP2, ADGRE3, TLR3, PKD2, CDH5, SLC26A4, UPK3A, PRKN, CCR2, FCRL1, ATP2A1, LRIG3, DNER, TENM4, TAP1, ORAI1, APLP2, SLCO2A1, CD48, PLXDC1, CLDN3,
OXTR, AQP3, RGS9BP, TSPAN7, GPHRB, GPHRA, CREB3L4, PLP1, ADM, EPHB4, LYZ, GLB1, RER1, LIFR, LPAR2, CD80, GLRA1, AREG, TLR1, ITM2B, CLTRN, KCNA1, PRL, PTPRK, MBTPS1,
TJP2, KCNV1, CCR1, TRDN, CALR, TAPBP, ANO4, SLCO1B1, DYSF, CXCR1, NMBR, SLC26A3, SLN, AQP4, STEAP4, TNFSF8, TRH, STEAP3, PTK7, PTPRH, CLEC1B, ATP6AP2, MUC17, CLRN1, CD209,
FCRL3, CHRNA1, ADAM22, SEMA6B, SLC40A1, RXFP2, MPZ, ABCA9, SLC13A1, DGKQ, MOG, DSC3, KCNA4, SIGLEC7, RHCG, TMED10, EDNRB, VIPR1, LRIG2, PLA2G1B, MARVELD2, COLQ, KCNE4, HCN1, ANO5,
ST6GALNAC3, FADD, PTPRC, CKLF, NRXN1, RPN1, DSG2, MEGF10, HCN2, SEMA5A, ACE2, SST, CSPG5, PTPN6, NRG2, PTPRU, LPAR1, LTK, ZP2, TJP3, TLR7, CSN3, LILRA6, LAPTM5, MAN1B1,
TNFRSF12A, NECTIN1, UNC5A, B4GALT6, OPRL1, NNT, ADGRB2, KLRD1, SLC13A2, CRHR1, HAS1, FRRS1, SPTB, GPR34, FLNA, CLIC1, ABCG4, TFF3, SLC34A1, KLRC4, TRPA1, TRPM8, CEACAM6, KLRB1, FXYD2,
NPC1, DMRTA1, ANKH, MRC1, DCSTAMP, VEZT, RHBG, PDLIM7, PALS1, SYT1, LBR, SLC25A17, MAG, KCNB1, PTGIR, CACNA1S, DSP, FPR1, TMPRSS5, YME1L1, KIR3DL2, P2RX3, SPN, SIGLEC8, NTS,
MGAT1, VANGL2, PROS2P, BTC, ANO9, RIC3, FPR2, TRPV3, SLC19A2, SCNN1G, SLC16A7, LAG3, DNM2, CCK, NTN1, SLC4A2, FZD4, SEMA6D, GRP, TRPV5, NTRK1, HCN4, MICB, TRPV4, PRSS36,
VIP, SCNN1A, CNMD, WARS1, CHST8, TM4SF1, ADGRE1, CSMD1, CD300E, PLXND1, SCAP, RXFP1, EPHB2, GCGR, CD93, CLPTM1, NUMB, CYB5A, FLRT2, MEGF11, SLC10A2, CRB2, CLCA1, TM9SF3, EPHA1,
SLC6A2, TMBIM6, GJA4, ENPP1, NRG4, MUC2, B4GALNT1, PTPRG, HSPA4, CD86, CASR, TACR3, SLC4A4, TSPO, UNC5B, TYR, TGOLN2, KCNJ1, CREB3L2, SLC39A4, SLC1A5, EMD, RAET1G, FGF19, GRINA,
TMPRSS13, ADAM11, REN, NRTN, LAPTM4A, ADRB1, ITM2C, CRYZ, UPK1A, ZP3, F2R, MMP25, MIP, GHRL, PCSK6, MAVS, PODXL, NPTXR, FCER1A, LGR4, G6PC1, NDUFA1, PTN, CARS1, PSPN,
PEAR1, VAPA, ABCA6, KIRREL1, TPTE2, CLEC4A, RNF43, SLC25A3, SLC35A1, EREG, LPO, ZFYVE9, KIR2DL2, GPR61, TRPM5, ADAM23, TMEM98, AOC3, ADRA2A, TMPRSS7, SSPN, DCC, NPR2, CLCA2, TPTE,
TYK2, CD84, NLGN1, CLDN16, ADRA1A, TAS2R1, TPSG1, NTSR1, LRRC8A, SLCO2B1, PIEZO2, AIG1, EMP1, NRCAM, BDNF, SLAMF1, SLC1A3, CLEC4M, CASQ2, AQP10, MBP, IL4R, GNLY, SLC67A1, UPK2,
CD8B, CTNND1, CASP7, SLC16A3, ABCA1, HLA-E, HMGA1, MFHAS1, DGKA, LTA, WNK1, RPA3, GPR39, STRA6, PCSK7, ABCA8, ALCAM, CHRM2, ENPP2, MST1, ENPP3, NPS, EMP3, HRH1, GLP1R,
LETM1, IGF2, CSPG4, PLAUR, TM9SF1, PLXNB3, RTN4, MSH6, RHBDL1, SLC2A10, LGI4, CSMD2, GALR3, ABCC4, GALR1, GCC2, NRG3, CD99, THUMPD1, KCNN4, PGRMC1, CNGA3, HEPH, FITM2, TFR2,
LTB4R, ZP4, GRM2, TMEM144, CLN6, HRH3, CLN5, RHBDD1, RAET1E, CPD, GNAQ, DDR2, ADGRB1, LAP3, OPALIN, ASPN, KIRREL3, CASQ1, STK4, SYT2, SPINT2, HGSNAT, EPHB3, TRAF3, PKHD1,
WNT3A, CTU2, FCRLA, GJB3, UBL4A, CELSR1, PTPRO, FAP, PKD2L2, PLXNC1, GRPR, CREB1, SLC27A1, A4GALT, TMC8, ZP1, MCTP2, CABP7, SLC20A1, PRRT2, ADORA2A, ROBO4, ACOT7, WNT2, TLR10,
HFE, TLR5, NPC1L1, LMTK2, SLC5A2, GGCX, SHISA9, SGCA, HTR3B, KIR3DL1, CGN, FXYD7, PRKD3, ABCA4, GP5, ENTPD2, SUCLG2, PSMA7, MS4A3, USH2A, TIMP3, TMX3, MFRP, UNC93B1, ENTPD1,
PRAF2, GNRH2, PIGM, BEST2, AQP5, SLC5A5, CACNA1G, PRIMA1, ANO8, LY9, APBB1, PLPP3, PDXP, FES, TBXA2R, FITM1, COL25A1, TIE1, FZD8, PMEL, CD1E, TMEM127, CLEC2D, SLC25A1, CKAP4,
MRPS7, IGSF9, CELSR3, KCNQ3, MC3R, OGDH, SLCO1C1, STAC, CEACAM8, CSMD3, MPZL1, PTPRR, ADGRL1, OR8B8, OTOP3, OTOP2, OR10A5, OR5P2, OR8D1, OR8D2, RNASEH2A, SIT1, BAMBI, DPP10, ICAM5,
GHRH, GRIN2A, NCR1, FGF21, MUC3A, PNPLA6, SPPL2B, DGAT2, PRP4K, AQP7, MCOLN1, LAX1, VAMP2, BANF1, LRRC19, CADM1, NFASC, WNT1, F7, SEMA4A, PKD2L1, SLC7A9, ASGR2, FGFRL1, GET1,
EPO, TLK1, JAG2, LAYN, SLC13A3, ST6GAL1, FCAMR, STEAP2, KCNJ5, PTPN13, CDH23, ABCG1, MARVELD3, DPAGT1, ULBP1, EPB41L2, TRPV6, IL17RA, CASP2, LY96, BCAP31, SOD1, ENTPD8, ATP2A2, GZMB,
LST1, ABCC10, CHODL, ABCC2, MARK2, MAP4K5, KCNK10, PLXNB2, LRRTM4, GPRC5A, ACHE, MOSPD3, UCP1, SSTR1, ADGRB3, FUT2, EFNB3, SLC2A14, LGALS7, CMTM3, IYD, SEMA4G, CHST11, TNFSF11, CD74,
SIGLEC14, LAMP2, KIDINS220, SLC39A6, PEX19, IFNGR1, SYP, TMEM204, CDH11, CDH13, SLC37A4, NETO1, TNFRSF17, HTR1B, SPPL3, BRS3, OTOF, CTSB, LRRC32, HLA-DMA, HMGCR, CATSPER1, ABCB9, BOK, VN1R1,
CALY, F2RL1, SLCO1B3, TOMM40, SYNGR2, ORAI3, BCAM, SGCD, CD300LD, SLC29A4, PTGDS, LAIR1, HTR2C, AKAP17A, GJC3, FIBCD1, PRRG2, SEMA3F, DRD3, APEH, BIRC5, CLEC6A, ASGR1, LGALS4, SEL1L,
ERN2, SLC22A2, PPA1, RAET1L, GRM5, SSTR2, GALNT12, CHPF, SIDT1, PLPP5, LRIT3, GZMK, GPRC5B, SLC16A4, HMBS, UQCRFS1, MAL, VANGL1, RIGI, ST8SIA2, GCC1, LRFN4, LTB, SFTPB, CMTM2,
SIRPB1, MCFD2, TIMD4, ANO10, GPR3, VDAC1, UNC5D, CRH, SLC13A4, TSPAN33, PYY, CNGB3, SELENOK, MMP7, CCR3, AMIGO1, EDN3, KCNK4, SLC7A11, VEGFC, ACKR5, DNAJC1, CD300LB, FAM168A, FLRT1,
DISP1, SLC10A7, GUCA1B, KCNK18, TMC3, SLC2A2, CD6, CTSA, CYB5R3, TLR8, KCNJ4, ALG10B, NLE1, ADAM19, TNFRSF25
